cell-cell adhesion involved in synapse maturation
Mus musculus, Gene Ontology annotations

The attachment of the pre-synaptic cell to the post-synaptic cell via adhesion molecules that contributes to synapse maturation.

Identifier: GO:0090125
Synonyms: trans-synaptic adhesion
Parent terms: is a cell-cell adhesion; part of synapse maturation
Aspect: biological process
Evidence codes: NAS non-traceable author statement

Genes annotated directly (2):
- Nlgn1 (neuroligin 1): involved in, NAS PMID:16242404
- Nrxn1 (neurexin I): involved in, NAS PMID:16242404

Complexes and other annotated entities (2):
- NLGN1(-SSA-SSB) - NRXN1-beta(-SS4) complex: involved in, NAS PMID:16242404
- NLGN1(+SSA+SSB) - NRXN1-beta(-SS4) complex: involved in, NAS PMID:16242404
